Metaphyseal Chondrodysplasia
Rattus norvegicus, Rat Genome Database disease ontology annotations

Identifier: DOID:9000073
Parent terms: is a osteochondrodysplasia
Child terms with annotated genes: Schmid metaphyseal chondrodysplasia (1); Metaphyseal Chondrodysplasia, Spahr Type (1); Metaphyseal Chondrodysplasia with Retinitis Pigmentosa (1)
Evidence codes: ISO sequence orthology

Genes annotated directly (4):
- Arsl (arylsulfatase L): ISO from ClinVar PMID:12567415
- Col2a1 (collagen type II alpha 1 chain): ISO from ClinVar PMID:22791362
- Fbn1 (fibrillin 1): ISO from ClinVar PMID:19012347
- Trps1 (transcriptional repressor GATA binding 1): ISO from ClinVar PMID:25741868

Further genes annotated to more specific terms (3):
- Cwc27 (CWC27 spliceosome associated cyclophilin)
- Col10a1 (collagen type X alpha 1 chain)
- Mmp13 (matrix metallopeptidase 13)
